H3K79me2_liver_mm9_1 (part 1 of 2)
Mus musculus (genes given as human orthologs), Harmonizome dataset ENCODE Histone Modification Site Profiles

Set type: histone modification site profile
Association: gene-histone modification site profile associations by modification of histone near gene in cell line
Measurement: histone DNA-binding by ChIP-seq

Genes (4877):
A1CF, AACS, AAGAB, AAK1, AAMDC, AAMP, AAR2, ABAT, ABCA1, ABCA2, ABCA6, ABCB10, ABCB11, ABCB4, ABCF1, ABCF2, ABCG5, ABCG8, ABHD11, ABHD12, ABHD13, ABHD16A, ABHD17B, ABHD17C, ABHD4,
ABHD5, ABI1, ABL1, ABL2, ABLIM3, ABT1, ABTB1, ABTB2, ACAA1, ACACA, ACACB, ACAD10, ACAD11, ACADS, ACADSB, ACAP2, ACAP3, ACBD3, ACBD6, ACMSD, ACO1, ACO2, ACOT12, ACOT7, ACOT8,
ACOX1, ACP1, ACSF2, ACSF3, ACSL1, ACSL3, ACSL5, ACSM1, ACSM3, ACSS2, ACTG1, ACTMAP, ACTN1, ACTN3, ACTN4, ACTR10, ACTR1A, ACTR1B, ACVR1, ADAM10, ADAM9, ADAMTS2, ADAP2, ADARB1, ADAT2,
ADAT3, ADCY5, ADCY6, ADCY9, ADD1, ADGRA3, ADGRE5, ADGRF1, ADGRL2, ADHFE1, ADI1, ADIPOR1, ADIPOR2, ADNP, ADNP2, ADO, ADORA2A, ADPGK, ADPRM, ADPRS, ADRA1B, ADRM1, ADSS2, AEBP2, AEN,
AFDN, AFF4, AFG1L, AFG2B, AFG3L1P, AFG3L2, AFM, AFTPH, AGA, AGAP1, AGAP2, AGFG1, AGFG2, AGGF1, AGMAT, AGO1, AGO2, AGPAT1, AGPAT2, AGPAT3, AGPS, AGRN, AGT, AGTR1, AGXT,
AGXT2, AHCTF1, AHCY, AHCYL1, AHCYL2, AHR, AHSA2P, AIFM1, AIMP1, AIP, AIRN, AK2, AK3, AK4, AKAP1, AKAP10, AKAP13, AKAP8, AKAP8L, AKAP9, AKIRIN1, AKIRIN2, AKR1A1, AKR1C4, AKR1D1,
AKR1E2, AKR7A2, AKT1S1, ALAS1, ALDH1A1, ALDH1L1, ALDH5A1, ALDH7A1, ALDOB, ALG10B, ALG9, ALKBH1, ALKBH4, ALKBH5, ALS2, ALS2CL, ALYREF, AMBRA1, AMD1, AMD1P2, AMDHD2, AMER1, AMFR, AMIGO1, AMMECR1,
AMMECR1L, AMOTL2, AMT, ANAPC1, ANAPC11, ANAPC2, ANAPC7, ANKFY1, ANKH, ANKIB1, ANKLE2, ANKRA2, ANKRD11, ANKRD13A, ANKRD13C, ANKRD17, ANKRD27, ANKRD33B, ANKRD42, ANKRD46, ANKRD50, ANKRD52, ANKS3, ANKS4B, ANKZF1,
ANLN, ANP32B, ANXA11, ANXA4, ANXA6, AP1M1, AP2A1, AP2A2, AP2B1, AP2M1, AP2S1, AP3B1, AP3D1, AP3M1, AP3S1, AP4S1, AP5B1, AP5M1, APBA3, APEH, APH1A, API5, APIP, APLP2, APMAP,
APOB, APOC2, APOC3, APOE, APOF, APOM, APPBP2, APPL2, AQP1, AQP9, AQR, ARAF, ARCN1, AREL1, ARF1, ARF4, ARF5, ARF6, ARFGAP1, ARFGAP2, ARFGAP3, ARFGEF1, ARFIP1, ARFIP2, ARFRP1,
ARG1, ARGLU1, ARHGAP1, ARHGAP11A, ARHGAP18, ARHGAP21, ARHGAP32, ARHGAP35, ARHGAP39, ARHGAP42, ARHGAP5, ARHGDIA, ARHGEF11, ARHGEF18, ARHGEF26, ARHGEF3, ARHGEF5, ARID1A, ARID1B, ARID4A, ARID4B, ARIH2, ARK2N, ARL1, ARL10,
ARL15, ARL16, ARL4D, ARL5A, ARL5B, ARL6IP5, ARL6IP6, ARL8A, ARL8B, ARMC1, ARMC7, ARMC8, ARMCX3, ARNT, ARPC1B, ARPC2, ARPC4, ARPP19, ARSG, ARV1, ASB1, ASB3, ASB6, ASB7, ASCC1,
ASF1A, ASGR1, ASGR2, ASH1L, ASPA, ASPDH, ASPSCR1, ASXL1, ASXL2, ATAD3A, ATAT1, ATE1, ATF1, ATF2, ATF7IP, ATG101, ATG12, ATG13, ATG14, ATG16L1, ATG2B, ATG3, ATG4B, ATG5, ATG9A,
ATL1, ATL2, ATMIN, ATN1, ATOSA, ATP11A, ATP11C, ATP13A1, ATP13A2, ATP13A3, ATP1A1, ATP1B1, ATP1B3, ATP2A2, ATP2B1, ATP5F1A, ATP5F1B, ATP5F1C, ATP5MC2, ATP5MC3, ATP5MF, ATP5MG, ATP5MJ, ATP5MK, ATP5PB,
ATP5PD, ATP5PO, ATP6AP1, ATP6V0A2, ATP6V0B, ATP6V0C, ATP6V0D1, ATP6V1A, ATP6V1B2, ATP6V1C1, ATP6V1D, ATP6V1E1, ATP6V1G1, ATP6V1G2, ATP6V1H, ATP7A, ATP8B1, ATP9A, ATP9B, ATPAF2, ATPSCKMT, ATRIP, ATRN, ATRNL1, ATRX,
ATXN1, ATXN1L, ATXN2, ATXN2L, ATXN3, ATXN7, ATXN7L1, ATXN7L3, ATXN7L3B, AUH, AUP1, AURKAIP1, AVL9, AXIN1, AXIN2, AZGP1, AZIN1, B3GALT1, B3GALT2, B3GALT6, B3GAT3, B3GNT2, B4GALNT1, B4GALT1, B4GALT5,
B4GALT7, BABAM1, BABAM2, BACE1, BACH1, BACH2, BAD, BAG1, BAG5, BAG6, BAHCC1, BANF1, BAP1, BAX, BAZ1B, BBIP1, BBOX1, BCAR3, BCL10, BCL2L13, BCL3, BCL6, BCL9, BCR, BDH1,
BDP1, BECN1, BEND7, BET1, BFAR, BICRA, BICRAL, BID, BIK, BIN2, BIN3, BIRC2, BIRC3, BIRC6, BLCAP, BLMH, BLOC1S3, BLOC1S4, BLOC1S6, BLTP2, BLTP3A, BLTP3B, BMAL1, BMI1, BMP2,
BMPR1A, BMPR2, BNIP2, BNIP3, BOD1, BOD1L1, BOLA3, BOP1, BORA, BORCS6, BORCS8, BPGM, BPHL, BPNT2, BPTF, BRAF, BRAP, BRCA1, BRD10, BRD2, BRD4, BRD7, BRD8, BRF1, BRI3BP,
BRK1, BRPF1, BRPF3, BRWD1, BSDC1, BSG, BST2, BTAF1, BTBD1, BTBD2, BTBD3, BTBD7, BTD, BTF3, BTF3L4, BTG1, BTG3, BUD23, BUD31, BYSL, BZW1, C10orf62, C11orf24, C11orf68, C12orf43,
C12orf60, C12orf71, C19orf47, C19orf53, C19orf67, C1D, C1GALT1C1, C1orf50, C1orf52, C1QBP, C2, C2CD4D, C2orf68, C2orf69, C2orf72, C2orf76, C3, C3orf38, C5orf15, C5orf24, C5orf34, C6, C6orf47, C6orf62, C8A,
C8B, C8G, C9, C9orf152, C9orf40, C9orf72, C9orf85, CA5A, CAAP1, CAB39, CAB39L, CABLES2, CACNA1D, CACUL1, CACYBP, CADM1, CADPS2, CALD1, CALM1, CALM2, CALM3, CALR, CAMK2N1, CAMKK2, CAMLG,
CAMSAP1, CAMSAP2, CAMSAP3, CAMTA1, CAND1, CANX, CAPN2, CAPNS1, CAPRIN1, CAPZA1, CAPZA2, CAPZB, CARD19, CARMIL1, CARS1, CASD1, CASK, CASP3, CASP8AP2, CASP9, CAT, CATSPER2, CATSPERD, CBFA2T2, CBL,
CBLC, CBLL1, CBLN3, CBX1, CBX2, CBX3, CBX8, CCDC107, CCDC117, CCDC125, CCDC127, CCDC137, CCDC141, CCDC146, CCDC148, CCDC157, CCDC174, CCDC186, CCDC25, CCDC28B, CCDC40, CCDC47, CCDC50, CCDC51, CCDC71,
CCDC77, CCDC85B, CCDC85C, CCDC86, CCDC9, CCDC92, CCDC93, CCL25, CCM2, CCNE2, CCNG2, CCNI, CCNJ, CCNK, CCNL2, CCNT1, CCNT2, CCNY, CCNYL1, CCSER2, CCT2, CCT4, CCT5, CCT6A, CCT6B,
CCT7, CCT8, CD151, CD164, CD47, CD9, CD99L2, CDA, CDADC1, CDAN1, CDC123, CDC23, CDC27, CDC34, CDC37, CDC40, CDC42, CDC42BPA, CDC42BPB, CDC42BPG, CDC42SE1, CDC50A, CDC5L, CDC73, CDCA4,
CDCA5, CDCP1, CDH2, CDHR5, CDIP1, CDIPT, CDK12, CDK13, CDK16, CDK17, CDK18, CDK19, CDK7, CDK9, CDKN1B, CDO1, CDS2, CDV3, CEACAM1, CEBPA, CEBPB, CEBPG, CEBPZ, CECR2, CELF1,
CENATAC, CENPB, CENPL, CENPV, CEP104, CEP120, CEP152, CEP170, CEP170B, CEP19, CEP20, CEP250, CEP290, CEP350, CEP68, CEP83, CEP85, CEP85L, CEP95, CEPT1, CERS2, CERT1, CES1, CFAP119, CFAP20,
CFAP210, CFAP52, CFAP57, CFAP97, CFDP1, CFL1, CFL2, CFLAR, CGGBP1, CGN, CGRRF1, CHAMP1, CHCHD1, CHCHD10, CHCHD2, CHCHD4, CHD2, CHD3, CHD6, CHD7, CHD8, CHIC2, CHM, CHMP1A, CHMP1B,
CHMP2A, CHMP2B, CHMP3, CHMP4B, CHMP5, CHMP7, CHORDC1, CHP1, CHPF2, CHPT1, CHST13, CHSY1, CHSY3, CHTF8, CHTOP, CHUK, CHURC1, CIAO1, CIAPIN1, CIB1, CIBAR1, CIP2A, CIRSR, CISD1, CISD3,
CISH, CITED2, CKS1B, CKS2, CLASP1, CLASRP, CLCC1, CLCN7, CLDN3, CLEC14A, CLEC16A, CLEC2D, CLHC1, CLIC1, CLIC4, CLINT1, CLIP1, CLIP2, CLK1, CLK2, CLK4, CLMN, CLN5, CLNS1A, CLOCK,
CLP1, CLPTM1, CLPTM1L, CLTA, CLTB, CLTC, CMAHP, CMAS, CMTM4, CMTM6, CMTM8, CNBP, CNIH4, CNN3, CNNM2, CNNM3, CNOT1, CNOT10, CNOT12, CNOT2, CNOT3, CNOT4, CNOT6, CNOT6L, CNOT7,
CNOT8, CNOT9, CNPY2, CNPY3, CNPY4, CNST, COA6, COA8, COASY, COG2, COG3, COG4, COG7, COG8, COL4A1, COL4A2, COLGALT1, COMMD7, COMMD8, COMMD9, COMT, COP1, COPA, COPB1, COPB2,
COPE, COPG1, COPS2, COPS3, COPS7B, COPZ1, COQ10B, COQ2, COQ3, COQ5, COQ8B, COQ9, CORO1B, COX10, COX11, COX15, COX4I1, COX5A, COX5B, COX6A1, COX6B1, COX6C, COX7A2L, COX7B, COX7C,
COX8A, COXFA4, CPB2, CPD, CPEB2, CPEB3, CPEB4, CPED1, CPN1, CPN2, CPNE1, CPOX, CPS1, CPSF1, CPSF2, CPSF4, CPSF6, CPSF7, CPT2, CPTP, CRAMP1, CRB3, CRBN, CREB3, CREB3L2,
CREBBP, CREBZF, CREG1, CRELD1, CRELD2, CREM, CRIM1, CRK, CRKL, CRLF3, CRLS1, CROT, CRP, CRTC1, CRTC2, CRTC3, CRY1, CRYZL1, CS, CSAD, CSDE1, CSE1L, CSF1, CSNK1A1, CSNK1G2,
CSNK1G3, CSNK2A1, CSNK2A2, CSNK2B, CSRNP2, CSRP2, CSTF3, CTBS, CTCF, CTDNEP1, CTNNA1, CTNNB1, CTNNBL1, CTNND1, CTR9, CTSA, CTSD, CTSL, CTSO, CTSZ, CTTN, CTTNBP2NL, CTU2, CUL1, CUL2,
CUL3, CUL4A, CUL5, CUTA, CUTC, CUX1, CWC15, CWC22, CWF19L1, CXADR, CXCL11, CXCL12, CXCL17, CXXC5, CYB5A, CYB5B, CYB5D2, CYB5R4, CYFIP1, CYP1A2, CYP2F1, CYP2J2, CYP2U1, CYP39A1, CYP3A5,
CYP4F12, CYP4F3, CYP4F8, CYP7B1, CYP8B1, CYS1, CYTH3, DAAM1, DACT2, DAD1, DAG1, DAP3, DAPK1, DAPK3, DARS2, DAZAP1, DAZAP2, DBI, DBNDD2, DBR1, DBT, DCAF11, DCAF17, DCAF5, DCAF6,
DCAF7, DCAF8, DCLK2, DCLK3, DCLRE1A, DCTN1, DCTN2, DCTN3, DCTN5, DCUN1D1, DCUN1D3, DCUN1D5, DDA1, DDB1, DDHD1, DDI2, DDIT3, DDO, DDOST, DDX10, DDX11, DDX19A, DDX20, DDX21, DDX23,
DDX24, DDX27, DDX28, DDX39A, DDX3X, DDX42, DDX46, DDX47, DDX49, DDX5, DDX50, DDX51, DDX54, DDX56, DDX6, DEDD, DEGS1, DEK, DELE1, DENND1B, DENND4A, DENND4C, DENND5A, DENND5B, DENND6A,
DENR, DEPDC7, DEPP1, DEPTOR, DEXI, DFFB, DGAT1, DGCR2, DGCR8, DGKD, DGKQ, DGKZ, DGLUCY, DGUOK, DHDH, DHFR, DHPS, DHRS1, DHRS3, DHRS4, DHX15, DHX29, DHX30, DHX32, DHX33,
DHX35, DHX36, DHX37, DHX38, DHX8, DHX9, DIABLO, DIAPH1, DICER1, DIDO1, DIO1, DIP2C, DIS3L2, DLAT, DLD, DLEU2, DLG5, DLL1, DLST, DMAC1, DMTF1, DMXL1, DMXL2, DNAAF19, DNAAF2,
DNAAF9, DNAI1, DNAJA1, DNAJA2, DNAJA3, DNAJA4, DNAJB11, DNAJB14, DNAJB2, DNAJB3P, DNAJB4, DNAJB6, DNAJB7, DNAJB9, DNAJC10, DNAJC11, DNAJC13, DNAJC16, DNAJC2, DNAJC21, DNAJC22, DNAJC25, DNAJC28, DNAJC3, DNAJC30,
DNAJC5, DNAJC7, DNAJC8, DNALI1, DNASE1L1, DNASE1L3, DNM1L, DNM2, DNMBP, DNMT3A, DNMT3B, DNTTIP1, DNTTIP2, DOCK1, DOCK7, DOCK9, DOHH, DOLK, DOLPP1, DOP1B, DPCD, DPF2, DPH1, DPM1, DPP3,
DPY19L1, DPY19L4, DPYD, DPYS, DPYSL2, DR1, DRAM2, DRAP1, DRG1, DRG2, DSC2, DSTN, DTL, DTWD2, DTX2, DUS1L, DUS2, DUSP1, DUSP10, DUSP11, DUSP16, DUSP6, DUSP7, DVL2, DVL3,
DXO, DYNC1H1, DYNC1I2, DYNC1LI2, DYNLRB1, DYRK1A, DYRK1B, DYRK2, DZIP3, E2F3, E2F4, E2F5, E2F6, EAF1, EARS2, EBNA1BP2, EBP, ECH1, ECHS1, ECI2, ECPAS, ECSIT, EDC3, EDC4, EDEM1,
EDEM3, EDF1, EDRF1, EEA1, EEF1A1, EEF1B2, EEF1D, EEF1E1, EEF1G, EEF2, EFL1, EFNA5, EFNB2, EFR3A, EFTUD2, EGFR, EHBP1, EHD3, EHMT1, EHMT2, EI24, EID3, EIF1AD, EIF1AX, EIF2A,
EIF2AK1, EIF2AK2, EIF2AK3, EIF2B1, EIF2B3, EIF2S1, EIF2S2, EIF2S3, EIF3A, EIF3C, EIF3D, EIF3E, EIF3F, EIF3G, EIF3H, EIF3I, EIF3J, EIF3K, EIF3M, EIF4A1, EIF4A2, EIF4A3, EIF4B, EIF4E, EIF4E2,
EIF4EBP2, EIF4G1, EIF4G2, EIF4H, EIF5, EIF5A, EIF5B, EIPR1, ELAVL1, ELF1, ELF2, ELK1, ELL2, ELOA, ELOB, ELOC, ELOVL1, ELOVL2, ELOVL6, ELP1, ELP4, ELP5, EMC1, EMC10, EMC2,
EMC3, EMC6, EMC7, EMC8, EME1, EME2, EMG1, EML3, EML4, ENC1, ENDOV, ENO1, ENOPH1, ENOX2, ENPEP, ENPP2, ENPP3, ENSA, ENTPD7, ENTR1, EP300, EP400, EPB41L5, EPC2, EPHA1,
EPHB4, EPHX2, EPN1, EPN2, EPPK1, EPRS1, EPS15, EPS8L2, ERBB2, ERBB3, ERCC3, ERG28, ERGIC1, ERGIC2, ERH, ERI1, ERI3, ERLEC1, ERN1, ERO1A, ERO1B, ERP44, ERRFI1, ESD, ESRRA,
ESS2, ESYT2, ETF1, ETFBKMT, ETNK1, ETNK2, EVI5, EWSR1, EXD1, EXOC2, EXOC3, EXOC5, EXOC7, EXOC8, EXOSC10, EXOSC4, EXOSC7, EXT2, EXTL2, EXTL3, EYA3, EZH1, F11R, F12, F13B,
F2R, F3, F5, FAABTP, FAAH, FABP1, FADS2, FADS6, FAF2, FAM107B, FAM114A2, FAM117B, FAM120A, FAM120AOS, FAM120C, FAM133B, FAM135A, FAM168A, FAM168B, FAM174A, FAM174B, FAM185A, FAM187B, FAM193A, FAM193B,
FAM199X, FAM204A, FAM216A, FAM219A, FAM220A, FAM222B, FAM234A, FAM3C, FAM43A, FAM47E, FAM89A, FAM8A1, FAM91A1, FANCD2, FANCF, FANCM, FANK1, FARP1, FARP2, FARSA, FASTK, FASTKD2, FASTKD5, FAT1, FBL,
FBRS, FBXL12, FBXL14, FBXL18, FBXL20, FBXL3, FBXL5, FBXL8, FBXO11, FBXO21, FBXO25, FBXO28, FBXO3, FBXO31, FBXO33, FBXO34, FBXO36, FBXO38, FBXO42, FBXO46, FBXO5, FBXW5, FBXW7, FBXW8, FCF1,
FCGRT, FCHO2, FCHSD2, FDFT1, FDX1, FECH, FEM1B, FEM1C, FER, FERMT2, FEZ2, FGB, FGD4, FGD6, FGFR2, FGFRL1, FGL1, FHIP1B, FHIP2A, FIBP, FICD, FIG4, FIGNL2, FIP1L1, FIS1,
FITM1, FITM2, FKBP14, FKBP15, FKBP1A, FKRP, FLAD1, FLCN, FLI1, FLII, FLNB, FLOT2, FMNL2, FMO1, FNBP1, FNBP1L, FNBP4, FNDC3A, FNDC3B, FNDC4, FNIP1, FNIP2, FOXA3, FOXJ2, FOXJ3,
FOXK2, FOXN3, FOXO1, FOXO3, FOXQ1, FRAT2, FRS2, FRYL, FSAF1, FTL, FTO, FTSJ1, FTSJ3, FUBP1, FUBP3, FUNDC2, FUS, FXN, FXR1, FXR2, FYTTD1, FZD5, FZD6, FZD7, FZD8,
FZR1, G3BP1, G6PD, GAB1, GABARAP, GABARAPL1, GABARAPL2, GABPB1, GAK, GALK2, GALNT11, GALNT2, GALNT4, GALT, GAMT, GAN, GANC, GAPDH, GAPVD1, GAR1, GAREM1, GARIN5A, GARRE1, GART, GAS1,
GATA4, GATA6, GATAD1, GATAD2A, GATAD2B, GATC, GATD1, GBA1, GBF1, GC, GCC1, GCGR, GCH1, GCLC, GCLM, GCN1, GCNT2, GDAP2, GDPGP1, GEMIN7, GET3, GFM1, GFM2, GFRA1, GFUS,
GGA1, GGA2, GGACT, GGNBP2, GGPS1, GHR, GID4, GID8, GIGYF2, GIT1, GIT2, GJA4, GJB1, GJB2, GKAP1, GLB1, GLB1L, GLCCI1, GLDC, GLMP, GLO1, GLOD4, GLRX3, GLT1D1, GLTPD2,
GLUD1, GLYAT, GM2A, GMCL1, GMEB1, GMEB2, GMFG, GMPR2, GMPS, GNA13, GNAI3, GNAQ, GNB1, GNB1L, GNG5, GNL2, GNL3, GNPAT, GNPNAT1, GNPTAB, GNPTG, GOLGA1, GOLGA2, GOLGA4, GOLGA7,
GOLGB1, GOLPH3, GOLT1A, GOLT1B, GON7, GOPC, GORASP1, GORASP2, GOT1, GOT2, GPALPP1, GPAM, GPANK1, GPAT4, GPATCH1, GPATCH2, GPATCH2L, GPATCH3, GPATCH8, GPBP1, GPC4, GPHN, GPKOW, GPLD1, GPN3,
GPR107, GPR137, GPR155, GPR18, GPR183, GPR39, GPRC5C, GPSM2, GPT, GPT2, GPX1, GRAMD1A, GRB14, GRB2, GRB7, GREM2, GRINA, GRIPAP1, GRK6, GRPEL1, GRPEL2, GRSF1, GRTP1, GSK3B, GSKIP,
GSPT1, GSR, GSS, GSTA3, GSTCD, GSTT1, GTF2A2, GTF2B, GTF2E1, GTF2E2, GTF2H1, GTF2H3, GTF2H4, GTF2I, GTF2IRD1, GTPBP1, GTPBP4, GTPBP6, GXYLT1, GYS1, GZF1, H1-0, H2AC25, H2BC26, H3-3A,
H3-5, HAAO, HABP4, HACD3, HACE1, HAND2, HAO1, HAPSTR1, HARBI1, HARS1, HARS2, HASPIN, HAUS6, HBS1L, HCFC1, HCFC2, HDAC1, HDAC10, HDAC2, HDAC4, HDGFL2, HDHD2, HDHD5, HDIP1, HECA,
HECTD1, HECTD2, HECTD3, HECTD4, HEG1, HELB, HELQ, HELZ, HELZ2, HERC1, HERC2, HERC3, HERC4, HES1, HEXIM1, HEXIM2, HGD, HGFAC, HGH1, HGS, HGSNAT, HHEX, HIBADH, HIBCH, HIF1A,
HIKESHI, HINFP, HIPK1, HIPK2, HIVEP3, HLA-E, HLX, HM13, HMBOX1, HMBS, HMGA1, HMGCL, HMGCR, HMOX2, HNF1B, HNF4A, HNRNPA0, HNRNPA2B1, HNRNPA3, HNRNPAB, HNRNPC, HNRNPD, HNRNPDL, HNRNPH1, HNRNPH3,
HNRNPK, HNRNPLL, HNRNPR, HNRNPU, HNRNPUL1, HNRNPUL2, HOGA1, HOMER2, HOOK1, HOOK3, HOXB4, HP1BP3, HPF1, HPGD, HPN, HPS5, HPS6, HRG, HS3ST3B1, HSD17B12, HSD17B4, HSD17B8, HSD3B7, HSF1, HSP90AA1,
HSP90AB1, HSP90B1, HSPA13, HSPA4, HSPA5, HSPA8, HSPB8, HSPBAP1, HSPBP1, HSPD1, HSPE1, HSPH1, HTATIP2, HTRA2, HTT, HUS1B, HYAL1, HYAL2, HYCC2, HYOU1, IARS1, ICE2, ICMT, IDH1, IDH2,
IDH3A, IDH3B, IDH3G, IER3IP1, IER5, IER5L, IFI27L1, IFI35, IFI44, IFITM2, IFITM5, IFNAR1, IFNAR2, IFNGR2, IFNK, IFT25, IFT46, IFT54, IFT80, IFT88, IGBP1, IGF2BP2, IGF2R, IGFBP4, IGFBP7,
IGIP, IGSF11, IKBKB, IKZF4, IKZF5, IL15RA, IL17RC, IL1R1, IL1RAP, IL6R, IL6ST, ILF2, ILF3, ILKAP, ILRUN, IMMP1L, IMMT, IMP3, IMPA1, INCENP, ING2, ING5, INHBC, INHBE, INIP,
INO80, INO80C, INO80D, INPP4A, INPP5A, INPP5E, INPPL1, INSIG1, INSIG2, INTS11, INTS12, INTS15, INTS3, INTS4, INTS7, INTS9, INVS, IP6K1, IP6K2, IPO11, IPO13, IPO5, IPO7, IPO8, IPO9,
IPPK, IQCH, IRAK1, IREB2, IRF1, IRF2, IRF2BP1, IRF2BP2, IRF2BPL, IRF5, IRF6, IRGM, ISG20L2, ISOC2, IST1, ITCH, ITGA5, ITGAV, ITGB1, ITGB5, ITIH1, ITIH2, ITIH3, ITM2B, ITPA,
ITPRID2, ITPRIP, ITPRIPL1, ITPRIPL2, ITSN1, ITSN2, IVD, IVNS1ABP, IYD, JAG1, JAGN1, JAK1, JCAD, JMJD1C, JMJD4, JMJD6, JMJD8, JMY, JOSD2, JPT1, JPX, JUNB, JUND, KANSL2, KANSL3,
KARS1, KAT14, KAT2A, KAT2B, KAT6A, KATNBL1, KBTBD4, KBTBD7, KCMF1, KCNN2, KCNQ1OT1, KCTD10, KCTD13, KCTD2, KCTD20, KCTD3, KCTD4, KCTD5, KCTD6, KDELR1, KDELR2, KDF1, KDM1A, KDM1B, KDM2A,
KDM3A, KDM3B, KDM4A, KDM4B, KDM4D, KDM5A, KDM5B, KDM5C, KDM6A, KDSR, KEAP1, KGD4, KHDC4, KHDRBS1, KHDRBS3, KHNYN, KHSRP, KIAA0232, KIAA0586, KIAA0930, KIAA1143, KIAA1191, KIAA2013, KIDINS220, KIF13B,
KIF15, KIF20A, KIF21A, KIF2A, KIF3B, KIF5B, KIN, KISS1R, KLC1, KLC4, KLF10, KLF11, KLF12, KLF3, KLF9, KLHDC10, KLHDC2, KLHDC3, KLHDC4, KLHDC7A, KLHDC8B, KLHL11, KLHL12, KLHL15, KLHL17,
KLHL2, KLHL22, KLHL26, KLHL3, KLHL42, KLHL5, KLHL9, KLKB1, KMO, KMT2A, KMT2C, KMT2E, KPNA1, KPNA2, KPNA3, KPNA4, KPNA6, KPNB1, KRAS, KRCC1, KREMEN1, KRI1, KRIT1, KRR1, KTN1,
KXD1, KYAT1, KYNU, LACTB2, LAMP1, LAMP2, LAMTOR1, LAMTOR2, LAMTOR3, LAP3, LAPTM4A, LAPTM4B, LARP1, LARP1B, LARP4B, LARS1, LATS1, LATS2, LBH, LCAT, LCLAT1, LCMT2, LCOR, LCP1, LDAH,
LDB1, LDHA, LDLRAD4, LEAP2, LEMD2, LEMD3, LENEP, LENG8, LEO1, LEPROTL1, LETM1, LGALS8, LGMN, LGR4, LIAS, LIFR, LIG3, LIMD1, LIMK2, LIMS1, LIMS2, LIN37, LIN52, LIN7C, LIN9,
LINS1, LIPC, LIPE, LIPG, LLPH, LMAN1, LMAN2, LMBR1L, LMBRD2, LMF2, LMNB1, LMNB2, LMTK2, LNPEP, LNPK, LNX2, LOC100129361, LOC102723903, LOC648044, LONP1, LONP2, LONRF1, LPCAT3, LPGAT1, LPIN2,
LPP, LRBA, LRCH1, LRCH3, LRG1, LRIG1, LRIG2, LRIG3, LRP12, LRP6, LRPAP1, LRRC14, LRRC20, LRRC28, LRRC4, LRRC40, LRRC41, LRRC42, LRRC47, LRRC58, LRRC59, LRRC63, LRRC8A, LRRK1, LRRTM2,
LRSAM1, LRTOMT, LSG1, LSM1, LSM10, LSM12, LSM14B, LSM5, LSM7, LSR, LTAP1, LTBR, LUC7L, LUC7L3, LURAP1L, LUZP1, LY6E, LYAR, LYN, LYPLA1, LYPLA2, LYRM1, LYSET, LYST, LZTFL1,
LZTR1, LZTS3, M6PR, MACO1, MACROH2A1, MAD1L1, MAD2L1BP, MAEA, MAF, MAF1, MAFB, MAFG, MAGI1, MAGI3, MAGOH, MAIP1, MAK16, MALSU1, MAML1, MAN1A1, MAN1A2, MAN1B1, MAN2A1, MAN2B1, MANBA,
MANBAL, MAOB, MAP1LC3A, MAP1S, MAP2K1, MAP2K3, MAP2K4, MAP2K7, MAP3K1, MAP3K10, MAP3K13, MAP3K2, MAP3K3, MAP3K4, MAP3K5, MAP3K7, MAP4K1, MAP4K5, MAP7, MAP7D1, MAPK1, MAPK14, MAPK1IP1L, MAPK6, MAPK8,
MAPK8IP3, MAPKAP1, MAPKAPK5, MAPRE1, MAPRE3, MAPT, MARCHF2, MARCHF5, MARCHF6, MARCHF7, MARCHF8, MARCKS, MARCKSL1, MARF1, MARK2, MARK3, MARK4, MARS1, MARVELD2, MASP1, MASP2, MAST2, MAST3, MASTL, MAT1A,
MAT2A, MAU2, MAVS, MBD1, MBD2, MBD3, MBD5, MBIP, MBL2, MBLAC2, MBTD1, MBTPS2, MCCC1, MCEE, MCFD2, MCL1, MCM3AP, MCMBP, MCRIP2, MCRS1, MDFIC, MDH1B, MDH2, MDM2, MDM4,
ME1, MEA1, MEAF6, MECR, MED1, MED10, MED13, MED13L, MED15, MED17, MED18, MED19, MED20, MED22, MED25, MED26, MED27, MED28, MED29, MED30, MED4, MED8, MED9, MEF2A, MEIS2,
MEMO1, MEPCE, METAP1, METAP2, METTL16, METTL23, METTL25B, METTL26, METTL2A, METTL5, METTL6, METTL8, MFAP3, MFF, MFN2, MFSD11, MGA, MGAT2, MGAT4B, MGRN1, MGST1, MGST3, MIA2, MIB1, MICAL2,
MICALL1, MICOS10, MICU2, MICU3, MID1IP1, MIEF1, MIEF2, MIER2, MIER3, MIIP, MIMS1, MINDY1, MINDY3, MINPP1, MIOS, MIR103A1, MIR107, MIR10A, MIR1306, MIR137, MIR148A, MIR148B, MIR17, MIR17HG, MIR185,
MIR18A, MIR192, MIR194-2, MIR19A, MIR20A, MIR21, MIR22, MIR22HG, MIR23B, MIR26B, MIR27B, MIR2861, MIR3064, MIR30A, MIR30D, MIR340, MIR345, MIR365B, MIR3960, MIR423, MIR484, MIR505, MIR5100, MIR718, MIR744,
MIR92A1, MIRLET7D, MIRLET7G, MIS12, MIS18BP1, MITD1, MITF, MKLN1, MKNK1, MKNK2, MKRN1, MKRN2, MLF2, MLLT1, MLLT11, MLXIP, MMD, MMP19, MMS19, MN1, MNAT1, MOAP1, MOB1A, MOB1B, MOB2,
MOB3A, MOB3C, MOB4, MOCS1, MOCS2, MOCS3, MOGS, MON2, MORC2, MORF4L1, MORN5, MOSMO, MOSPD1, MOV10, MPC1, MPC2, MPDZ, MPHOSPH10, MPRIP, MPST, MPV17, MPZ, MRI1, MRM3, MROH8,
MRPL1, MRPL14, MRPL15, MRPL2, MRPL20, MRPL27, MRPL30, MRPL32, MRPL33, MRPL35, MRPL37, MRPL47, MRPL48, MRPL50, MRPL52, MRPL53, MRPL54, MRPL55, MRPL9, MRPS10, MRPS18B, MRPS18C, MRPS2, MRPS21, MRPS30,
MRPS34, MRPS5, MRS2, MRTFA, MRTFB, MRTO4, MSANTD2, MSANTD4, MSH3, MSL1, MSL2, MSMO1, MSRB2, MTA1, MTA2, MTA3, MTARC1, MTCH1, MTDH, MTF2, MTFR1, MTG2, MTHFD2L, MTIF3, MTMR14,
MTMR2, MTMR3, MTMR6, MTMR9, MTNAP1, MTOR, MTPAP, MTPN, MTREX, MTRF1L, MTSS1, MTUS1, MTX2, MUL1, MUM1, MVP, MX2, MXD1, MXD4, MYC, MYCBP2, MYCN, MYD88, MYDGF, MYEF2,
MYL12B, MYL4, MYL6, MYLIP, MYO18A, MYO19, MYO1B, MYO1E, MYO5B, MYRF, MYSM1, MZT1, N4BP1, N4BP2L1, N4BP3, NAA15, NAA16, NAA20, NAA25, NAA30, NAA40, NAA50, NAA60, NAA80, NAB2
